Organism: Homo sapiens
Source: GeneSigDB
Tissue: Lung
Study organism: Human
Platform: affy_U133A
Source paper: PMID 15735721, SuppTable1b1

Genes (144):
- ABCD3 (ATP binding cassette subfamily D member 3)
- ABCG2 (ATP binding cassette subfamily G member 2 (JR blood group))
- ADI1 (acireductone dioxygenase 1)
- AQP3 (aquaporin 3 (Gill blood group))
- ARMCX6 (armadillo repeat containing X-linked 6)
- ASF1A (anti-silencing function 1A histone chaperone)
- ATP2B1 (ATPase plasma membrane Ca2+ transporting 1)
- ATP5MJ (ATP synthase membrane subunit j)
- BCL2L13 (BCL2 like 13)
- BET1 (Bet1 golgi vesicular membrane trafficking protein)
- BTN3A3 (butyrophilin subfamily 3 member A3)
- CAST (calpastatin)
- CCNG1 (cyclin G1)
- CDKN1B (cyclin dependent kinase inhibitor 1B)
- CMC4 (C-X9-C motif containing 4)
- CMTR1 (cap methyltransferase 1)
- CYB5B (cytochrome b5 type B)
- DCPH1 (damage control phosphatase 1)
- DDX60 (DExD/H-box helicase 60)
- DNAJB4 (DnaJ heat shock protein family (Hsp40) member B4)
- EHF (ETS homologous factor)
- EIF1AY (eukaryotic translation initiation factor 1A Y-linked)
- EIF2AK2 (eukaryotic translation initiation factor 2 alpha kinase 2)
- FAM13A (family with sequence similarity 13 member A)
- FANCL (FA complementation group L)
- FKBP3 (FKBP prolyl isomerase 3)
- GASK1B (golgi associated kinase 1B)
- GCLC (glutamate-cysteine ligase catalytic subunit)
- GLT8D1 (glycosyltransferase 8 domain containing 1)
- GRB14 (growth factor receptor bound protein 14)
- GTF2I (general transcription factor IIi)
- H2AC19 (H2A clustered histone 19)
- H4C15 (H4 clustered histone 15)
- HERC5 (HECT and RLD domain containing E3 ubiquitin protein ligase 5)
- HERC6 (HECT and RLD domain containing E3 ubiquitin protein ligase family member 6)
- HEXIM1 (HEXIM P-TEFb complex subunit 1)
- HHEX (hematopoietically expressed homeobox)
- HIBCH (3-hydroxyisobutyryl-CoA hydrolase)
- HLA-DMA (major histocompatibility complex, class II, DM alpha)
- HMGCS1 (3-hydroxy-3-methylglutaryl-CoA synthase 1)
- HPGD (15-hydroxyprostaglandin dehydrogenase)
- HSD17B11 (hydroxysteroid 17-beta dehydrogenase 11)
- HSPA1A (heat shock protein family A (Hsp70) member 1A)
- HSPA1B (heat shock protein family A (Hsp70) member 1B)
- HSPA6 (heat shock protein family A (Hsp70) member 6)
- ID3 (inhibitor of DNA binding 3)
- IFI27 (interferon alpha inducible protein 27)
- IFI35 (interferon induced protein 35)
- IFI44 (interferon induced protein 44)
- IFI44L (interferon induced protein 44 like)
- IFI6 (interferon alpha inducible protein 6)
- IFIH1 (interferon induced with helicase C domain 1)
- IFIT1 (interferon induced protein with tetratricopeptide repeats 1)
- IFIT3 (interferon induced protein with tetratricopeptide repeats 3)
- IFITM1 (interferon induced transmembrane protein 1)
- INSL4 (insulin like 4)
- IQGAP2 (IQ motif containing GTPase activating protein 2)
- IRF7 (interferon regulatory factor 7)
- ISG15 (ISG15 ubiquitin like modifier)
- ISG20 (interferon stimulated exonuclease gene 20)
- KIF18A (kinesin family member 18A)
- LAMP3 (lysosome associated membrane protein 3)
- LANCL1 (LanC like glutathione S-transferase 1)
- LAP3 (leucine aminopeptidase 3)
- LDAH (lipid droplet associated hydrolase)
- LPAR6 (lysophosphatidic acid receptor 6)
- LSM14A (LSM14A mRNA processing body assembly factor)
- LYSET (lysosomal enzyme trafficking factor)
- MEGF9 (multiple EGF like domains 9)
- MID1 (midline 1)
- MOAP1 (modulator of apoptosis 1)
- MOCS2 (molybdenum cofactor synthesis 2)
- MPC2 (mitochondrial pyruvate carrier 2)
- MX1 (MX dynamin like GTPase 1)
- MX2 (MX dynamin like GTPase 2)
- NAPA (NSF attachment protein alpha)
- NCALD (neurocalcin delta)
- NR4A2 (nuclear receptor subfamily 4 group A member 2)
- NUDT9 (nudix hydrolase 9)
- OAS1 (2'-5'-oligoadenylate synthetase 1)
- OAS2 (2'-5'-oligoadenylate synthetase 2)
- OAS3 (2'-5'-oligoadenylate synthetase 3)
- OASL (2'-5'-oligoadenylate synthetase like)
- PARP12 (poly(ADP-ribose) polymerase family member 12)
- PDCD2 (programmed cell death 2)
- PDE3A (phosphodiesterase 3A)
- PDGFRL (platelet derived growth factor receptor like)
- PDK4 (pyruvate dehydrogenase kinase 4)
- PEX11B (peroxisomal biogenesis factor 11 beta)
- PEX2 (peroxisomal biogenesis factor 2)
- PGRMC2 (progesterone receptor membrane component 2)
- PLA2G4A (phospholipase A2 group IVA)
- PLCB4 (phospholipase C beta 4)
- PLSCR1 (phospholipid scramblase 1)
- PNMA8A (PNMA family member 8A)
- PNRC2 (proline rich nuclear receptor coactivator 2)
- PREPL (prolyl endopeptidase like)
- PRP4K (pre-mRNA processing factor kinase PRP4K)
- PSMB9 (proteasome 20S subunit beta 9)
- PSMF1 (proteasome inhibitor subunit 1)
- RAB11A (RAB11A, member RAS oncogene family)
- RAB40B (RAB40B, member RAS oncogene family)
- RASSF9 (Ras association domain family member 9)
- RFX5 (regulatory factor X5)
- RHOBTB1 (Rho related BTB domain containing 1)
- RIGI (RNA sensor RIG-I)
- RNF43 (ring finger protein 43)
- SAMD9 (sterile alpha motif domain containing 9)
- SAMHD1 (SAM and HD domain containing deoxynucleoside triphosphate triphosphohydrolase 1)
- SCD5 (stearoyl-CoA desaturase 5)
- SHFL (shiftless antiviral inhibitor of ribosomal frameshifting)
- SLC12A2 (solute carrier family 12 member 2)
- SLC33A1 (solute carrier family 33 member 1)
- SOX9 (SRY-box transcription factor 9)
- SP100 (SP100 nuclear body protein)
- SP110 (SP110 nuclear body protein)
- SRSF5 (serine and arginine rich splicing factor 5)
- ST8SIA4 (ST8 alpha-N-acetyl-neuraminide alpha-2,8-sialyltransferase 4)
- STAT1 (signal transducer and activator of transcription 1)
- TAF9B (TATA-box binding protein associated factor 9b)
- TAP1 (transporter 1, ATP binding cassette subfamily B member)
- TBPL1 (TATA-box binding protein like 1)
- TDRD7 (tudor domain containing 7)
- TENT5A (terminal nucleotidyltransferase 5A)
- TLR3 (toll like receptor 3)
- TMEM14B (transmembrane protein 14B)
- TMEM50A (transmembrane protein 50A)
- TMEM97 (transmembrane protein 97)
- TNFSF10 (TNF superfamily member 10)
- TP53I3 (tumor protein p53 inducible protein 3)
- TRANK1 (tetratricopeptide repeat and ankyrin repeat containing 1)
- TRIM14 (tripartite motif containing 14)
- TRIM21 (tripartite motif containing 21)
- TRIM22 (tripartite motif containing 22)
- TRIM5 (tripartite motif containing 5)
- TRMT1L (tRNA methyltransferase 1L)
- TST (thiosulfate sulfurtransferase)
- UBE2L6 (ubiquitin conjugating enzyme E2 L6)
- USP18 (ubiquitin specific peptidase 18)
- VPS45 (vacuolar protein sorting 45 homolog)
- WWTR1 (WW domain containing transcription regulator 1)
- ZBED5 (zinc finger BED-type containing 5)
- ZC3HAV1 (zinc finger CCCH-type containing, antiviral 1)
- ZNF302 (zinc finger protein 302)

Signature: Lung_Dauer05_150genes
Supplementary Table 1b. Top genes with 1.5 fold change down
